Organism: Homo sapiens
Source: miEAA, GO Annotations indirect mature

microRNAs (64):
- hsa-miR-1197
- hsa-miR-1277-5p
- hsa-miR-1279
- hsa-miR-190a-3p
- hsa-miR-1914-3p
- hsa-miR-204-3p
- hsa-miR-2278
- hsa-miR-30c-1-3p
- hsa-miR-30c-2-3p
- hsa-miR-3152-5p
- hsa-miR-3163
- hsa-miR-3184-5p
- hsa-miR-3192-5p
- hsa-miR-3194-5p
- hsa-miR-329-3p
- hsa-miR-335-3p
- hsa-miR-362-3p
- hsa-miR-3941
- hsa-miR-410-3p
- hsa-miR-423-5p
- hsa-miR-4313
- hsa-miR-4314
- hsa-miR-4453
- hsa-miR-4538
- hsa-miR-4641
- hsa-miR-4646-5p
- hsa-miR-4661-5p
- hsa-miR-4687-5p
- hsa-miR-4710
- hsa-miR-4731-3p
- hsa-miR-4789-3p
- hsa-miR-4789-5p
- hsa-miR-4801
- hsa-miR-494-3p
- hsa-miR-5004-5p
- hsa-miR-5007-3p
- hsa-miR-510-3p
- hsa-miR-5194
- hsa-miR-548aa
- hsa-miR-548ap-3p
- hsa-miR-548as-3p
- hsa-miR-548at-3p
- hsa-miR-548ay-3p
- hsa-miR-548t-3p
- hsa-miR-603
- hsa-miR-619-5p
- hsa-miR-6506-5p
- hsa-miR-6511a-3p
- hsa-miR-6511b-3p
- hsa-miR-656-3p
- hsa-miR-6731-5p
- hsa-miR-6734-5p
- hsa-miR-6738-5p
- hsa-miR-6778-3p
- hsa-miR-6788-5p
- hsa-miR-6791-3p
- hsa-miR-6813-3p
- hsa-miR-6829-3p
- hsa-miR-6836-3p
- hsa-miR-6878-5p
- hsa-miR-6889-3p
- hsa-miR-7108-3p
- hsa-miR-8085
- hsa-miR-8485

microRNA set: regulation of polarized epithelial cell differentiation (GO:0030860)
